T cells
Homo sapiens, PanglaoDB

Organ: Immune system
Germ layer: Mesoderm

Canonical markers (49):
TRAF1 IFNG TRDC THY1 CD3G CD3E CD52 LCK ICOS CTSW CD4 ITK CXCR6 CCL5 CCR7 S100A4 BATF3 DUSP2 CCL20 JUNB GZMK TRAC CD7 LTB IL32
TNFRSF4 IL7R CD2 TRBC2 CD247 SKAP1 CD81 GZMA CD163L1 LEF1 CXCR4 LAT BRAF CD3D CD6 CD69 CCL4L2 CD8A MYB CLEC2D TXK PYHIN1 IL18R1 TCF7

Other markers (46):
- GZMB (granzyme B)
- CCR2 (C-C motif chemokine receptor 2)
- GIMAP5 (GTPase, IMAP family member 5)
- BCL2 (BCL2 apoptosis regulator)
- SATB1 (SATB homeobox 1)
- PTPRCAP (protein tyrosine phosphatase receptor type C associated protein)
- KLRB1 (killer cell lectin like receptor B1)
- MYO1G (myosin IG)
- LAG3 (lymphocyte activating 3)
- RHOH (ras homolog family member H)
- FMNL1 (formin like 1)
- IL2RB (interleukin 2 receptor subunit beta)
- SH2D1A (SH2 domain containing 1A)
- IL2RA (interleukin 2 receptor subunit alpha)
- CCL3 (C-C motif chemokine ligand 3)
- MAFF (MAF bZIP transcription factor F)
- TNFAIP3 (TNF alpha induced protein 3)
- CD160 (CD160 molecule)
- SEPTIN1 (septin 1)
- CD8B (CD8 subunit beta)
- SEMA6D (semaphorin 6D)
- HOPX (HOP homeobox)
- NOTCH3 (notch receptor 3)
- GZMH (granzyme H)
- CYTL1 (cytokine like 1)
- MBD2 (methyl-CpG binding domain protein 2)
- DKK3 (dickkopf Wnt signaling pathway inhibitor 3)
- PTPN22 (protein tyrosine phosphatase non-receptor type 22)
- NABP1 (nucleic acid binding protein 1)
- TGIF1 (TGFB induced factor homeobox 1)
- PMCH (pro-melanin concentrating hormone)
- IFIT3 (interferon induced protein with tetratricopeptide repeats 3)
- PXDC1 (PX domain containing 1)
- CERK (ceramide kinase)
- SYT3 (synaptotagmin 3)
- GEM (GTP binding protein overexpressed in skeletal muscle)
- CREM (cAMP responsive element modulator)
- GIMAP2 (GTPase, IMAP family member 2)
- FAM110A (family with sequence similarity 110 member A)
- S1PR4 (sphingosine-1-phosphate receptor 4)
- CD28 (CD28 molecule)
- CCL4 (C-C motif chemokine ligand 4)
- GDPD3 (glycerophosphodiester phosphodiesterase domain containing 3)
- PFN1P1 (profilin 1 pseudogene 1)
- RORA (RAR related orphan receptor A)
- EEF1B2P3 (eukaryotic translation elongation factor 1 beta 2 pseudogene 3)
